Disease: congenital diarrhea
Species: Homo sapiens
Database: Rat Genome Database disease ontology annotations
Description: A diarrhea that is characterized by frequent loose or liquid bowel movements where the disease is present from birth.
Identifier: DOID:0060774
Parent terms: is a physical disorder; is a diarrhea
Child terms with annotated genes: congenital secretory chloride diarrhea 1 (1); microvillus inclusion disease (4); congenital diarrhea 5 with tufting enteropathy (2); congenital secretory sodium diarrhea 8 (1); congenital diarrhea 7 with exudative enteropathy (1); congenital malabsorptive diarrhea 4 (1); congenital diarrhea 6 (1); congenital secretory sodium diarrhea 3 (1); Osteootohepatoenteric Syndrome (1); Microvillus Inclusion Disease 2 (1); congenital diarrhea 15 (1); congenital diarrhea 14 (1)
Evidence codes: IAGP association of genotype and phenotype

Genes annotated directly (4):
- MON1A (MON1 vesicular trafficking associated A): IAGP from ClinVar PMID:25741868
- MYO1A (myosin IA): IAGP from ClinVar PMID:25741868
- MLKL (mixed lineage kinase domain like pseudokinase): IAGP from ClinVar PMID:25741868
- GRWD1 (glutamate rich WD repeat containing 1): IAGP from ClinVar PMID:25741868

Further genes annotated to more specific terms (12):
CDC42, DGAT1, EPCAM, GUCY2C, MYO5B, NEUROG3, SLC26A3, SLC9A3, SNHG22, SPINT2, STX3, UNC45A
